absent epidermis outer layer
Xenopus laevis, Xenbase phenotype annotations

Absence of epidermis outer layer.

Identifier: XPO:0126295
Synonyms: missing epidermis outer layer

Genes whose perturbation gives this phenotype (7):
- dvl2.S (dishevelled segment polarity protein 2 S homeolog): mRNA injection PMID:26079437
- dvl2.L (dishevelled segment polarity protein 2 L homeolog): mRNA injection PMID:26079437
- kif13b.L (kinesin family member 13B L homeolog): morpholino injection PMID:26079437
- vangl2.L (VANGL planar cell polarity protein 2 L homeolog): morpholino injection PMID:26079437
- vangl2.S (VANGL planar cell polarity protein 2 S homeolog): morpholino injection PMID:26079437
- prickle3.L (prickle homolog 3 L homeolog): morpholino injection PMID:26079437
- kif13b.S (kinesin family member 13B S homeolog): morpholino injection PMID:26079437
